# kidney mesenchyme development

Organism: Homo sapiens
Source: Harmonizome dataset GO Biological Process Annotations 2023
Set type: biological process
Association: gene-biological process associations from curated gene annotations
Measurement: association by literature curation

The biological process whose specific outcome is the progression of a kidney mesenchyme from an initial condition to its mature state. This process begins with the formation of kidney mesenchyme and ends with the mature structure. Kidney mesenchyme is the tissue made up of loosely connected mesenchymal cells in the kidney. (Gene Ontology, GO_0072074)

Genes (8):
- PAX2 (paired box 2)
- BASP1 (brain abundant membrane attached signal protein 1)
- WT1 (WT1 transcription factor)
- SIX1 (SIX homeobox 1)
- SIX4 (SIX homeobox 4)
- OXSR1 (oxidative stress responsive kinase 1)
- PKD2 (polycystin 2, transient receptor potential cation channel)
- SIX2 (SIX homeobox 2)

Link: http://amigo.geneontology.org/amigo/term/GO_0072074
